Alteromonas macleodii: curated Gene Ontology annotations
Source: UniProt-GOA
Evidence codes: EXP inferred from experiment; ISS sequence or structural similarity

extracellular region (cellular component, GO:0005576)
- cgiA (Iota-carrageenase): located in, ISS

iota-carrageenase activity (molecular function, GO:0033952)
- cgiA: enables, EXP PMID:10934194
